# Stat6 (signal transducer and activator of transcription 6) (part 2 of 4)

Organism: Mus musculus
Source: UniBind robust binding sites
Method: ChIP-seq peaks with a well-placed motif match, within 1000 bases of a transcription start site; from most of the collection's experiments

Genes with a site, most supported first, continued:
Zfp36l2, ENSMUSG00000117486, Gprasp3, Ercc3, Paip2, Gm50163, Taf7, Hdac3, Rell2, Spry4, ENSMUSG00000118257, Lars1, Hsd17b4, ENSMUSG00000076229, ENSMUSG00000117754, 4930445N18Rik, 4930592I03Rik, Timm21, Fbxo15, Rttn, Mir6359, Ndufs8, Gm50327, Aip, A930001C03Rik,
Pcx, Gm54420, Fibp, Gm37376, Prdx5, Trmt112, Mark2, Snora57, 1810009A15Rik, Mir5136, Gm49416, Eef1g, Mir6993, Prpf19, Mpeg1, Klf9, Gm50239, Fas, Ifit3b, Tctn3, Entpd1, Hps1, Gm16244, Slf2, Oga,
Xpnpep1, Gm37851, Skida1, Yme1l1, Mastl, Spaca9, Ggta1, Rabgap1, Zbtb26, Nr6a1, Rpl35, Zeb2, Rbm43, Dcaf17, Mettl8, Calcrl, Fnbp4, Madd, Arhgap1, Zfp408, Alkbh3, Traf6, Commd9, Dnajc24, ENSMUSG00000074981,
Emc4, Phgr1, Trim69, Sppl2a, Itpripl1, Zc3h6, Polr1b, ENSMUSG00000103532, Il1b, Ubox5, Fastkd5, ENSMUSG00000082044, Kat14, Pet117, Thbd, Kif3b, 2310005A03Rik, Oser1, ENSMUSG00000099632, ENSMUSG00000087684, Mocs3, Dpm1, ENSMUSG00000093752, Stx16, Gyg1,
Prkci, Zfp639, Acad9, Slc7a11, Dclk1, Rnf13, ENSMUSG00000036381, Fcrl1, 1700113A16Rik, Glmp, Pmf1, Ltap1, Ubap2l, Gm53012, Dennd4b, S100a11, Selenbp1, Rnf115, Polr3c, Gm43066, ENSMUSG00000085754, Ptpn22, ENSMUSG00000104768, 4930564D02Rik, Gm43331,
Csf1, Cyb561d1, Larp7, Tifa, Sh3glb1, ENSMUSG00000083186, Dpy19l4, Pnisr, Zcchc7, Prpf4, Cdc26, Tnfsf8, Gm13282, Itgb3bp, Lrrc41, Uqcrh, Rps8, Gm26330, Snord55, Cdc20, Exo5, Zfp69, ENSMUSG00000089588, Csf3r, Stk40,
ENSMUSG00000081647, Nr0b2, Rcan3, Cdc42, ENSMUSG00000101493, Mul1, Pla2g5, Fblim1, ENSMUSG00000082140, Park7, Cdk11b, Gm16023, Mrpl20, ENSMUSG00000093159, Napepld, Abcb8, Fastk, Nub1, Gm43776, Abhd1, Slc5a6, Ociad1, Art3, Gm43147, Hsd17b11,
Lrrc8c, Zfp326, Ccdc121rt3, Oasl2, ENSMUSG00000096243, Taok3, Tmem116, Sh2b3, Vps33a, Denr, Mphosph9, Mtrfr, Ncor2, Limk1, Prkrip1, Fis1, Fam20c, Tnrc18, Mtif3, 2210417A02Rik, Smim30, 1110019D14Rik, ENSMUSG00000085264, Gcc1, Zc3hc1,
Klhdc10, Mrps33, Creb5, Krcc1, Mir8112, ENSMUSG00000108371, Retsat, Elmod3, Suclg1, Gm17034, Smyd5, Timcc, Gm28720, Aplf, E230015B07Rik, Isy1, Abtb1, Gm15612, Slc6a6, Eogt, Itpr1, Bhlhe40, 0610040F04Rik, Setd5, Mtmr14,
Ninj2, Apobec1, Clec4a3, Clec4a4, Phb2, Emg1, Zfp384, Ing4, Gm44597, Gapdh, Klrb1c, ENSMUSG00000107946, Gm44078, Clec12a, Klrk1, Etv6, Crebl2, Gpr19, 2810454H06Rik, ENSMUSG00000082691, Plekha5, Pira12, ENSMUSG00000108712, Rpl28, Zfp110,
Rps5, ENSMUSG00000087915, C5ar2, Rtn2, Relb, Zfp94, Plaur, Megf8, Egln2, Pld3, Nccrp1, Gpi1, Cebpg, Nr1h2, Gm15545, Prmt1, Rps11, Nucb1, Dbp, Gtf2h1, Hps5, ENSMUSG00000108950, Lins1, ENSMUSG00000108757, Fes,
Gm44995, Acer3, Spcs2, ENSMUSG00000109002, ENSMUSG00000081911, Psma1, Gm23229, Coq7, Vps35l, ENSMUSG00000108979, Cln3, Bola2, Slx1b, Aldoa, Armc5, Acadsb, Ikzf5, Dock1, Gm16180, Shcbp1, Tnfsf13b, Ing1, Tm2d2, Gm38414, Cfap97,
Marchf1, Zfp866, Atp13a1, Dnajb1, Samd1, Gm27168, Cnep1r1, Nod2, Nlrc5, ENSMUSG00000097194, Zfp90, Cog4, Sf3b3, Znrf1, Gan, Cotl1, Zdhhc7, A130014A01Rik, Gse1, Clmb, Nrp1, Mir1903, Msantd4, Gm47535, Sesn3,
AB124611, Swsap1, Acp5, Zfp809, Gm27201, Fli1, St3gal4, Stt3a, Gm26787, Cbl, Rps25, Trappc4, Bcl9l, Gm47198, Imp3, Ubl7, Rab11a, Dpp8, Plscr1, Uba5, Acad11, Nprl2, Cyb561d2, Gm20661, Usp19,
Prkar2a, Nme6, ENSMUSG00000070282, Slc25a38, Tfe3, Gripap1, Otud5, ENSMUSG00000105367, Cetn2, Nsdhl, Las1l, Mir223hg, Pja1, Rpl36a, Gla, Hnrnph2, Morf4l2, Acsl4, Gm7158, ENSMUSG00000055109, Uty, Tcea1, Cops5, Cspp1, Gm3617,
Nab1, Cflar, Abi2, Ino80d, Ino80dos, Rpe, Fn1, Apol7d, Rpl37a, Trip12, Sp140, Psmd1, ENSMUSG00000087538, Cops7b, Inpp5d, Glrp1, ENSMUSG00000101662, B230216N24Rik, ENSMUSG00000103348, Actr3, Nuak2, Cyb5r1, Adipor1, Rnpep, Gm4258,
ENSMUSG00000102822, Gm37423, Cfh, Rgs1, Swt1, Trmt1l, Gm29291, Zbtb37, Gas5, Gm26224, Gm22357, Gm22489, Prdx6, Tnfsf18, Gorab, Kifap3, Gm16548, Nme7, Blzf1, ENSMUSG00000089838, Fcgr3, Cfap126, Ppox, Cd244a, Mir7683,
Slamf7, Ifi209, Mir6904, Sde2, Degs1, Ints7, Dtl, Ltv1, Ifngr1, Trmt11, Gm47485, Rpf2, ENSMUSG00000065870, Snord3a, Cdk19, ENSMUSG00000111171, Gm6983, Tbc1d32, Gm36750, Ddx50, Gm49454, Egr2, Rtkn2, Ipmk, Gm5779,
Vpreb3, Pcnt, Gm47992, Rnf126, Arhgap45, ENSMUSG00000053603, Polr3b, ENSMUSG00000097309, Mterf2, Mir1931, Ube2n, Gm19005, Rap1b, Tmbim4, Dtx3, F420014N23Rik, Stat6, ENSMUSG00000087163, ENSMUSG00000118486, Gm11963, Polm, Sec61g, C1d, Etaa1, ENSMUSG00000086468,
Rab1a, Gm12066, Pnpt1, Spdl1, Tgtp2, Il4, Rad50, Irf1, Pdlim4, ENSMUSG00000086039, Cdc42se2, Igtp, Sh3bp5l, Zfp672, ENSMUSG00000087249, Pemt, Srebf1, Top3a, Smcr8, Ncor1, Pigl, ENSMUSG00000087120, Ndel1, Cntrob, Trappc1,
Eif5a, Phf23, Pfn1, Med31, 4930563E22Rik, Mybbp1a, ENSMUSG00000109715, Pitpna, Fam222b, Unc119, Heatr6, Dhrs11, 4930502E09Rik, Usp32, ENSMUSG00000098943, ENSMUSG00000105025, Cox11, Stxbp4, Abcc3, Zfp652os, Snx11, Fbxo47, Gm11630, Gm12359, Casc3,
Cdc6, Dhx58, Stat3, Brca1, Tmem101, Strada, Ddx42, Ccdc47, Milr1, Cep95, Ddx5, Mir6932, Map2k6, Mtnap1, Vcf1, Fdxr, Tmem94, Cyth1, ENSMUSG00000086929, Cybc1, Rab10os, Rps7, Tmem18, Gm18726, Ahr,
Etv1, Gm35135, Prorp, Mia2, Lrr1, Psma3, Ppm1a, Fcf1, Arel1, Gm47196, Trip11, ENSMUSG00000093579, Atxn3, Ubr7, Gm20604, Gon7, Gm28051, Wars1, Tnfaip2, ENSMUSG00000113926, Gpr132, ENSMUSG00000094075, Zfp386, Gm47514, Gtpbp4,
Elmo1, H4c9, H2bc8, H2ac8, ENSMUSG00000104771, Hfe, H1f2, Trim38, Cmah, ENSMUSG00000084788, ENSMUSG00000085603, Gm47709, ENSMUSG00000100932, Eef1e1, Pak1ip1, A730081D07Rik, Gm37698, Nol7, Fam8a1, Ddx46, Gm28557, Zfp457, Zfp748, 9430065F17Rik, ENSMUSG00000044081,
Zfp65, Zfp85, Glrx, Rfesd, Arsk, Skic3, ENSMUSG00000114372, Homer1, Aggf1, Poc5, Gm48133, Hexb, Zfp366, Lrrc70, Depdc1b, ENSMUSG00000090358, Arl15, 4833420G17Rik, Tcstv4, Cep15, Gm49355, Oxsm, Gm47794, Saysd1, Mrps16,
Usp54, ENSMUSG00000099966, Ndst2, Ankrd28, Gm49087, Ptger2, Ap5m1, Exoc5, Tep1, Gm26782, Tox4, Rab2b, Trav4-4-dv10, Mir686, Cdadc1, Ints6, Mir6539, Rhobtb2, ENSMUSG00000114446, Tbc1d4, Mir5130, Kctd12, Gm34643, Gpr180, Ubac2,
ENSMUSG00000102112, Gpr18, Fbxo4, Gm49093, Gm49095, Trio, Cct5, Atpsckmt, 9430069I07Rik, Ebag9, Trps1, Utp23, Deptor, Gm22488, Lratd2, ENSMUSG00000097493, ENSMUSG00000093387, 1110038F14Rik, Gm36738, Tmem184b, Apobec3, Tab1, Rps19bp1, Rrp7a, Gm49437,
ENSMUSG00000116506, Lmbr1l, 4930578M01Rik, Cela1, ENSMUSG00000052414, Zfp385a, ENSMUSG00000087168, Txndc11, Rsl1d1, 2610020C07Rik, Parn, Ppil2, Comt, Dnajb11, Tbccd1, Eif4a2, Rfc4, ENSMUSG00000116733, Lsg1, Senp5, Pcyt1a, Heg1, Slc49a4, Hspbap1, Naa50,
ENSMUSG00000087066, Nfkbiz, Trmt10c, Hspa13, 4930478L05Rik, Hemk2, Donson, Vps26c, Gpr31a, 1700010I14Rik, Ppp2r1a, Gm49761, Gm50433, Zfp13, Amdhd2, Msrb1, Wdr24, Kifc5b, Zbtb9, Gm50253, Itpr3, Gm49773, Anks1, Rpl10a, Gm49889,
Stk38, Fgd2, Cyp4f13, Cyp4f41-ps, Zfp472, Rab11b, ENSMUSG00000090952, Tapbp, Gm19412, H2-Oa, Btnl2, Aif1, Trim26, ENSMUSG00000089849, Nfkbie, Slc35b2, Rpl7l1, Trem1, Gm20540, Tbc1d5, Efhb, Sh3gl1, Tnfaip8l1, Lbh, Gm19689,
Cox7a2l, Lrpprc, Socs5, Gm34804, Epc1, Osbpl1a, Impact, Polr2d, Gm26533, Slc35a4, Apbb3, Arap3, Cep120, Gm37337, Grpel2, 1500015A07Rik, Adrb2, Gm9949, Rnmt, Mims1, Dym, ENSMUSG00000118004, ENSMUSG00000118225, Tcirg1, Unc93b1,
Rela, Men1, Map4k2, Gm50151, Fen1, Tmem258, Tmem138, Cyb561a3, Tmem109, Or5b24, C730002L08Rik, 1110059E24Rik, Abhd17b, Zng1, Cdc37l1, 9130016M20Rik, Lipn, Ifit1bl1, ENSMUSG00000087579, Aldh18a1, Wbp1l, Shoc2, Bbip1, Sephs1, ENSMUSG00000087485,
ENSMUSG00000085716, Taf3, Ankrd16, Fbh1, ENSMUSG00000080801, Mir511, Zmynd19, Fut7, Paxx, Notch1, Snhg7os, Surf6, Gm13393, Kyat1, Tor1b, BC005624, Usp20, Fubp3, Lrsam1, Rpl12, Psmb7, Kynu, Zeb2os, ENSMUSG00000098566, Gm13470,
Cytip, Wdsub1, Gm13572, Fap, Cers6, Gpr155, Ift70b, Ddb2, ENSMUSG00000085261, Gm13872, Qser1, Bmf, ENSMUSG00000081413, Rad51, Serf2, Slc28a2, Gabpb1, ENSMUSG00000098024, Trpm7, Ciao1, Tmem127, AI847159, Sirpa, Tmem230, Pcna,
ENSMUSG00000087377, Shld1, ENSMUSG00000085709, Sec23b, Gm11759, Gm14215, Gss, ENSMUSG00000085010, Blcap, Sys1, Gm14302, Gm20458, Zfp335, Zfp335os, Prex1, Dido1, Gid8, Tpd52l2, Mrps28, ENSMUSG00000088229, C030034L19Rik, Ca13, ENSMUSG00000103769, Cp, Rpl22l1,
Dnajc19, Ankrd50, 4930577N17Rik, Serp1, Eif2a, ENSMUSG00000103620, ENSMUSG00000106508, Fcrl5, Ash1l, Scamp3, Pbxip1, Slc39a1, Ints3, Them4, Snx27, Psmd4, Mindy1, Hmgb1-ps5, Aph1a, Vps45, Polr3gl, Prkab2, ENSMUSG00000106227, Gstm4, Tmem167b,
Taf13, Dbt, Dnttip2, Gm42970, Zgrf1, Ap1ar, Gm43653, Gar1, Rpl34, Gm42997, Ints12, Gstcd, Gbp5, Gbp3, Kyat3, Gm38006, Bcl10, 4930555A03Rik, Tmem68, Tgs1, Rps20, Gm24016, ENSMUSG00000085027, Pip4p2, Ccnc,
Map3k7, Rnf38, Erp44, Invs, Zfp189, Mrpl50, Inip, Atp6v1g1, Rps6, Pgm1, Pars2, Cpt2, Tut4, Ttc39a, Ttc39aos1, Stil, Tmem69, ENSMUSG00000095676, Dmap1, Cap1, Mtf1, Fam167b, Mecr, Srsf4, Snora44,
ENSMUSG00000064949, ENSMUSG00000080615, Med18, Sesn2, Rpa2, Arid1a, Fuca1, Gale, Lypla2, C1qa, Capzb, 4930515B02Rik, Ctrc, 4930455G09Rik, Pgd, Nol9, Tas1r1, Rer1, Morn1, Isg15, Abcb1b, Gm5106, 5031425E22Rik, Rint1, Il6,
Agbl5, Slc4a1ap, Supt7l, AI839979, ENSMUSG00000088514, Pisd, Gm43850, Rnf4, Gm24878, Gm42551, Gm43181, Tmem33, Gm40314, 4930425K10Rik, Sdad1, Mrpl1, Gbp9, Rps19-ps8, Dr1, Tmem175, Gak, Ep400, Gm15559, ENSMUSG00000085713, Coro1c,
Git2, Srsf9, Anapc7, Orai1, ENSMUSG00000106555, Snrnp35, Tctn2, Rabgef1, Gm42884, Mir7228, Fbxo24, Mepce, Gpr146, Zdhhc4, ENSMUSG00000089889, Atp5mf, Bet1, Sdhaf3, Gm26774, Gpr85, Ing3, Hilpda, Atp6v1f, Irf5, Smkr-ps,
Tmem209, Ssmem1, Stmp1, Ubn2, 8030453O22Rik, Zfp862-ps, ENSMUSG00000087670, Prr15, 9130019P16Rik, Abcg2, Gm26628, Ino80b, Dguok, Sec61a1, Gm44430, Rbsn, Gm22591, Gm16199, Clec4n, Clec4e, ENSMUSG00000101191, Gm15987, ENSMUSG00000098359, Clec2f, Cd69,
Gabarapl1, ENSMUSG00000097675, Klra2, Gm17089, Atf7ip, Gm44140, ENSMUSG00000107802, Etfrf1, Dnai7, Ergic2, 4732416N19Rik, Gm5340, Gm44151, Gm15931, Zfp446, Chmp2a, Dhx34, Gm29442, Qpctl, Snrpd2, Ercc1, Clptm1, Tomm40, Gm44659, Zfp108,
Cic, Ccdc97, Itpkc, Blvrb, Prx, Hcst, Pepd, ENSMUSG00000093153, Klk1b12-ps, Klk1b18-ps, Pnkp, Tubgcp5, Gm44752, Asb7, Chaserr, Isg20, Whamm, Gm15413, Gdpd5, Coa4, Gm44545, Atg16l2, Or52k2, Trim68, Arfip2,
ENSMUSG00000089847, Gm45799, Tmem41b, Ampd3, 1110004F10Rik, ENSMUSG00000087621, Arhgap17, Spns1, Apobr, Ino80e, Hirip3, Tmem219, Gm21984, Cdipt, Cdiptos, Cd2bp2, Zfp747, Zfp764, Fbrs, Wdr11, Fam53b, Mir202, ENSMUSG00000085354, Mir7686, Ifitm3,
Rplp2, Cracr2b, ENSMUSG00000081951, F10, Cul4a, Pcid2, Adam9, ENSMUSG00000110127, Gm45411, ENSMUSG00000087981, Gm31784, Erlin2, Mak16, Ubxn8, Leprotl1, ENSMUSG00000110178, Pcm1, Frg1, Gm45542, Lrp2bp, Ankrd37, Rwdd4a, Trappc11, Spcs3, Fbxo8,
Cep44, Comp, Arrdc2, Ccdc124, Zfp709, Zfp617, Nwd1, Arhgap10, ENSMUSG00000097882, Gm8077, Tecr, Pkn1, Dok4, Cfap20, Pdp2, Mir1966, Ist1, Zfp821, Glg1, Cfdp1, Klhdc4, ENSMUSG00000077421, Mre11a, Ankrd49, Zfp558,
Dcps, Srpra, Foxred1, Slc37a2, Gm48081, Usp2, Dpagt1, Gm47230, Il10ra, Zpr1, Usp28, Kif23, Snapc5, Map2k1, Pdcd7, ENSMUSG00000059237, Aqp9, Tcf12, Cilk1, ENSMUSG00000103715, Bcl2a1d, Gm37560, Gm17944, Mrps22, Stag1,
Tlr9, Hemk1, Naa80, Oxsr1, Gpkow, Wdr45, Gm45208, Uxt, A230072C01Rik, Nkap, Xiap, Fmr1, ENSMUSG00000098736, ENSMUSG00000085314, Gm14902, Il2rg, ENSMUSG00000092463, 5530601H04Rik, Atp7a, Huwe1, Acot9, Ap1s2, Rrs1, ENSMUSG00000079671, Rpl7,
Ptp4a1, Imp4, Vma22, Uggt1, Lipt1, Rpl31, Rnf149, Wdr75, Satb2, Aox1, Gm18829, Wdr12, Nrp2, ENSMUSG00000086836, Ctdsp1, Rnf25, Stk36, Cyp27a1, Ankzf1, Atg9a, ENSMUSG00000104497, Pid1, Mir8096, Gigyf2, Ube2f,
Ndufa10, Cops9, Capn10, Gpr35, Kdsr, Nifk, Ralb, Slc35f5, Il10, ENSMUSG00000099959, Ptpn7, Ptprv, Arl8a, Pla2g4a, Tpr, Odr4, Gm46246, Rgsl1, Glul, Teddm2, Mir8114, Acbd6, 4930523C07Rik, ENSMUSG00000104111, Rc3h1,
Suco, Mettl13, F5, Mpc2, Dcaf6, ENSMUSG00000103242, Tmco1, Atf6, ENSMUSG00000053925, Dusp12, Gm26620, Fcgr2b, ENSMUSG00000103983, Dedd, Ly9, Gm37010, Gm37065, Ahctf1, ENSMUSG00000073486, Psen2, Itpkb, ENSMUSG00000055676, ENSMUSG00000089429, Gm37223, Iars2,
Gm37785, Ppp2r5a, Aig1, Gm46188, Gm48546, Gm48563, Rps2-ps3, Ahi1, Vnn3, Cenpw, Dse, Mfsd4b3-ps, Zbtb24, Cep57l1, Sesn1, ENSMUSG00000112843, Msl3l2, Gm17455, ENSMUSG00000048185, Arid5b, Pttg1ip, Ube2g2, Pwp2, ENSMUSG00000112433, Cstb,
ENSMUSG00000112623, Dazap1, 2310011J03Rik, Tcf3, Rexo1, Timm13, Apba3, Gm4799, Nopchap1, Washc4, Tcp11l2, Gm17745, Gm47719, Gm47718, Cep290, Tmtc3, Rlig1, Rab21, ENSMUSG00000112301, Thap2, Zfc3h1, ENSMUSG00000112402, Cand1, ENSMUSG00000112539, Tbk1,
Tsfm, Atp5f1b, ENSMUSG00000111947, Cnpy2, Myl6, Myl6b, Rpl41, Gm11944, Morc2a, Tug1, Mtmr3, Ddx56, Hus1, Spred2, Peli1, ENSMUSG00000093168, ENSMUSG00000092626, ENSMUSG00000085665, Rps27a, Clhc1, Ccng1, Gm25296, Gm16170, Irgm1, Tgtp1,
Maml1, Msantd5, Slc36a2, Drg2, Tmem11, Gm27194, ENSMUSG00000087058, Stx8, Cfap52, Rpain, Nup88, Mir22hg, Gosr1, Eral1, Lgals9, Wsb1, Evi2b, Rnf135, Lig3, Gm11423, ENSMUSG00000064856, Ap2b1, Bcas3, Tubd1, Rps6kb1,
Cltc, ENSMUSG00000088184, ENSMUSG00000099291, ENSMUSG00000104856, Coil, Mbtd1, Ankrd40, Cdk5rap3, D030028A08Rik, Pnpo, Rab5c, Psme3, Rundc1, Gm27029, Ptges3l, Rpl27, ENSMUSG00000064702, Arl4d, Tmub2, Grn, Eftud2, Dnaaf19, Hexim2, ENSMUSG00000085733, Ern1,
Snord104, Gm22711, ENSMUSG00000105884, Psmd12, Gna13, Cd300a, Wbp2, Snhg16, Mfsd11, Srsf2, Tmc8, Slc38a10, ENSMUSG00000085636, Mrpl12, Arhgdia, ENSMUSG00000102881, Cenpo, Ptrhd1, ENSMUSG00000112829, 2900045O20Rik, Atad2b, Ldah, ENSMUSG00000112694, 5033421B08Rik, Ddx1,
Iah1, Adam17, Gm49586, Taf1b, Kidins220, ENSMUSG00000113774, ENSMUSG00000113669, Gm47713, Rsad2, Atxn7l1, Hdac9, Snx13, Scfd1, Jkamp, L3hypdh, Gm47526, Max, Zfp36l1, Erh, Slc39a9, Sipa1l1, Gm48242, Rbm25, Numb, Tmed10,
Jdp2, Gm47863, Slirp, ENSMUSG00000079036, Tshr, Cep128, Ttc8, Gm26839, Gm19951, Efcab11, Tdp1, Cpsf2, Ndufb1, Gm25203, Syne3, Gm47650, Wdr25, Tedc1, Wdr37, Gm48374, Idi1, Gm48574, Lyst, Mplkip, Vps41,
C230035I16Rik, H4c8, Gm11335, H3c6, BC005537, ENSMUSG00000113216, Nqo2, Gm47065, Gm47711, Riok1, Cage1, Gcnt2, ENSMUSG00000080454, Higd2a, Nop16, Rnf44, Rab24, B230219D22Rik, ENSMUSG00000021557, ENSMUSG00000114526, Isca1, ENSMUSG00000089875, Ctla2b, Gm49392, Ptdss1,
Mterf3, Zfp759, Clptm1l, Serinc5, Gm47216, Wdr41, Gtf2h2, Rad17, ENSMUSG00000052293, ENSMUSG00000078941, Slc30a5, Zswim6, Gm15326, Slc38a9, Ndufs4, Gm48300, Gm20769, Gm21738, Sfmbt1, Eaf1, Mettl6, Ncoa4, Gm49029, Tspan14, Gmfb,
Ttc5, Rnase4, Ang, ENSMUSG00000106481, Lrp10, ENSMUSG00000040840, Cmtm5, Gmpr2, Nedd8, ENSMUSG00000090881, Phf11b, Nup58, Dleu2, ENSMUSG00000102151, Mtmr9, Gm26225, Ptk2b, 9930012K11Rik, Gm49293, Slc25a30, 4930432J09Rik, Rpl37, Ttc33, ENSMUSG00000087532, Dab2,
Nup155, Zfp622, ENSMUSG00000115641, Cox6c, Polr2k, Rnf19a, Klf10, 2310043O21Rik, Lrp12, Gm49212, Trib1, Cyrib, Asap1, Phf20l1, ENSMUSG00000101132, Adck5, Arhgap39, Lgals1, Xpnpep3, St13, Tob2, Gm49476, Snu13, Naga, Pim3,
Ncaph2, Lmf2, Arsa, C230037L18Rik, Abcd2, Gxylt1, Ccnt1, ENSMUSG00000091050, Arf3, Tuba1c, ENSMUSG00000100084, Gm49474, Tfcp2, Smagp, Aaas, Gm36246, Pde1b, Naa60, ENSMUSG00000005983, Ift38, ENSMUSG00000103481, Eef2kmt, Clec16a, Cpped1, Marf1,
Mir484, Lztr1, Adipoq, Acap2, Wdr53, Fbxo45, Hacd2, ENSMUSG00000116840, Rabl3, Gtf2e1, Gm9968, Ccdc191, Qtrt2, Senp7, Nsun3, Rwdd2b, Mir6367, Gm49723, Setd4, Dop1b, ENSMUSG00000023795, Scaf8, Dynlt1a, ENSMUSG00000023809, Prkn,
Pacrg, Map3k4, 4732491K20Rik, Gm5165, Riok2, Gm53028, Zfp53, Traf7, Snord60, Rab26os, Rps2, Snora64, Snora78, ENSMUSG00000090101, Clcn7, Cuta, Ilrun, Kctd20, ENSMUSG00000117080, Rab44, Gm26885, Gm50019, Kifc1, H2-K2, Tap1,
Psmb9, Psmb8, D17H6S53E, Gm20522, Tnf, H2-D1, Flot1, Mdc1, Nrm, H2-M3, ENSMUSG00000118642, Slc25a27, Cyp39a1, Clic5, Aars2, Pex6, Gm20517, Bysl, Med20, Rftn1, Ebi3, Mydgf, Dus3l, Rfx2, Gm49887,
Dennd1c, Tnfsf14, Fer, Ndufv2, Ndc80, Mettl4-ps1, E330032C10Rik, Msh2, Svil, ENSMUSG00000117359, Rab18, Gm25116, Mapre2, Epb41l4aos, Gm23639, Hspa9, Sil1, Gm50149, Gm41693, Gm50199, Sra1, Trim36, Ticam2, Ap3s1, Atg12,
1700044K03Rik, Synpo, Hmgxb3, Gm25834, Sec11c, Tubb6, 4930503L19Rik, Stard6, Cxxc1, Atp5f1a, Haus1, ENSMUSG00000118373, Atp9b, Gm50419, Zfp407, Cndp2, Ppp6r3, ENSMUSG00000117718, Ap5b1, Sipa1, Cdc42ep2, Syvn1, Vps51, Snx15, Arl2,
Atg2a, Stip1, Tmem179b, Ints5, Incenp, Sdhaf2, Cpsf7, Cd5, Ccdc86, Ms4a12, Ms4a14, Gm5692, Ms4a6c, Ms4a6b, Patl1, Tle4, Rfx3, Insl6, Atad1, Rnls, Ifit2, Ccnj, Zfp518a, Mir8092, Blnk,
Gm16541, BC037704, Nfkb2, Arl3, Sfxn2, Calhm2, Stn1, 4833407H14Rik, Acsl5, Csf2ra, Gm37975, Il2ra, Vim, Enkur, Thnsl1, Man1b1, Sapcd2, Ajm1, Cfap77, Gle1, Dync2i2, Lrrc8a, ENSMUSG00000100747, Pomt1, Ciz1,
St6galnac6, Hspa5, Fbxw2, Dab2ip, Pdcl, Rc3h2, Mir181a-2, Mir181b-2, Prpf40a, Ifih1, Cobll1, ENSMUSG00000086881, Phospho2, Cfap210, Mettl5, ENSMUSG00000085735, Pdk1, Hnrnpa3, Gm24574, Rbm45, Dnajc10, Clp1, Timm10, Ssrp1, P2rx3,
Acp2, ENSMUSG00000086206, Dgkz, Pex16, Slc35c1, Iftap, Nop10, Fmn1, ENSMUSG00000085448, Ivd, Ccndbp1, Gatm, Dusp2, Gm29010, Tmem87b, Vps16, Pced1a, Snord17, Nxt1, Gins1, Psmf1, Raly, Rbl1, Tti1, Rprd1b,
Ift52, Serinc3, 0610039K10Rik, ENSMUSG00000085274, Trp53rkb, ENSMUSG00000083436, Nfatc2, Ctsz, Arfgap1, Rgs19, Il7, Fabp4, Gm43674, ENSMUSG00000103827, Ndufb5, Mrpl47, Mccc1os, Bltp1, Bbs12, Gm42752, D3Ertd751e, Sclt1, Gm37498, Mgst2, Gm30074,
ENSMUSG00000106553, Lekr1, Ccnl1, Gm37305, Mfsd1, ENSMUSG00000102677, Gm35584, Ift80, Smc4, Arl14, Ctso, Tmem154, Arhgef2, ENSMUSG00000093390, Dap3, Adam15, Snapin, S100a5, S100a6, Psmb4, Pip5k1a, Lysmd1, Scnm1, Arnt, Golph3l,
Gm42671, Sec22b, Gm15999, Wars2, Man1a2, Trim45, Dclre1b, Mov10, ENSMUSG00000104835, Gm43709, Gm35507, Lamtor5, ENSMUSG00000089664, Stxbp3, Prpf38b, S1pr1, Gm9889, Alg14, Alpk1, Ostc, ENSMUSG00000106069, Cisd2, ENSMUSG00000106439, Gm24728, Ctbs,
Rpl29-ps1, Acadm, Chd7, Ints8, Virma, Ufl1, Lyrm2, Aco1, 4930509K18Rik, Pigo, Stoml2, Slc25a51, n-R5s185, Txn1, Tex48, Dmac1, Haus6, Plin2, Mllt3, Gm12631, Gm12708, 0610043K17Rik, Ttc4, Tmem59, Tceanc2,
Czib, Efcab14, Mob3c, Mknk1, ENSMUSG00000028698, Mutyh, Toe1, Kif2c, Ipo13, Ppih, Ppcs, Zmynd12, Cdca8, Airim, Thrap3, Ak2, Ccdc28b, Khdrbs1, Zcchc17, Snrnp40, Gm12981, Dnajc8, Fam76a, Slc9a1, Mir5122,
Pigv, Aunip, Srrm1, Mir700, Gm13006, Hnrnpr, Rcc2, Rere, Kcnab2, Acap3, Pusl1, Ube2j2, Dmtf1, Gm29254, Snhg26, Prkag2, 2900005J15Rik, Dnajb6, ENSMUSG00000053121, Eif2b4, Snx17, Gm43809, Mrpl33, Gm10463, Gm43457,
Sh3tc1, Wdr1, Gm43020, Klhl5, Gm43628, Rhoh, Gm26725, Gm43815, Scfd2, Exoc1, Stap1, Uba6, Utp3, Ppef2, Cnot6l, Anxa3, ENSMUSG00000105826, Gfi1, Pigg, Gm43081, Usp30, Kctd10, Ube3b, Ankrd13a, Mlec,
Dynll1, Sirt4, Rplp0, Bicdl1, Gm43637, Wsb2, Rbm19, Atxn2, Slc15a4, Gm43474, Zfp11, Asl, Lat2, Por, Ift22, 4933404O12Rik, Plod3, Znhit1, Spacdr, Zcwpw1, Pilrb1, Zfp157, Zfp68, Gm42815, Get4,
Eif3b, ENSMUSG00000097287, Gm15708, Zkscan5, Zfp655, Hmgb1, Rfc3, Sem1, C1galt1, Phf14, Pot1a, Calu, 2210408F21Rik, Gm14532, Stra8, Mtpn, Zc3hav1, Agk, Rny3, Zfp398, Zfp212, Snx10, Mturn, Gm28402, A430010J10Rik,
Eif2ak3, Gm44202, Cct7, Pradc1, Gm44292, Mcm2, ENSMUSG00000097693, 1810044D09Rik, Gm20696, Eif4e3, ENSMUSG00000107558, Setmar, Sumf1, Ogg1, Gm15492, Jagn1, Tatdn2, Gm26982, Hrh1, Adipor2, Fbxl14, Wnk1, ENSMUSG00000108125, Gm44260, Bid,
Gm44148, M6pr, C1rl, Ptpn6, Gm20531, Gm45234, Ndufa9, Gm43914, H2aj, ENSMUSG00000105415, ENSMUSG00000085658, ENSMUSG00000085039, Lilra6, Leng9, Hspbp1, Zfp865, Clcn4, Mir5620, Nop53, ENSMUSG00000093249, Ccdc9, Bbc3, Calm3, Ccdc61, Polr1g,
Ppp1r37, Gemin7, Atp1a3, Zfp574, Gsk3a, Zfp60, Fbl, ENSMUSG00000109015, Supt5, Samd4b, Zfp568, Gm26920, Zfp566, Lsm14a, Cebpa, Gm45091, Gm22203, 2610021A01Rik, Zfp819, 1700008O03Rik, Gm45713, Flt3l, Grwd1, ENSMUSG00000110020, Uevld,
Zdhhc13, Prmt3, Gm44616, Mtmr10, Gm45212, Fan1, Anpep, Arpin, Gm21057, Ngrn, Vps33b, Wdr73, Il16, ENSMUSG00000085080, Gm39043, Crebzf, Pcf11, Emsy, Uvrag, Gm45185, ENSMUSG00000053360, Pgm2l1, Gm34821, Xntrpc, Rnf121,
Xndc1, ENSMUSG00000052749, Gm22504, Wee1, Rps13, Gm44777, Ccp110, Pdzd9, ENSMUSG00000108935, ENSMUSG00000053358, Sh2b1, ENSMUSG00000108760, Zfp764l1, Prr14, Srcap, Orai3, Zfp668, Zfp646, Tial1, Gm32816, ENSMUSG00000093125, ENSMUSG00000108614, Gm44674, Mcmbp, Pstk,
Lhpp, Edrf1, Ptpre, 5830432E09Rik, Lrrc27, Stk32c, Gm45328, Tmem80, Deaf1, Tspan4, Tnni2, Nadsyn1, Dhcr7, Fadd, Gm7461, Gm6410, Lamp1, Upf3a, Champ1, Plat, Plekha2, ENSMUSG00000110148, Thap1, Rab11fip1, Snord13,
Gsr, Ppp1r3b, Gm45469, Tlr3, Ufsp2, Cfap96, Hmgb2, Tma16, Psd3, Gatad2a, Sugp1, Mau2, Tmem161a, Ell, Mvb12a, Jak3, Zfp882, Rab8a, Gm16091, Eps15l1, Gm45779, Noazfp, Ndufb7, Asf1b, Gm10644,
Dcaf15, Zswim4, Rad23a, Farsa, Hook2, Wdr83, Wdr83os, Chd9, Kifc3, Usb1, Zfp319, Atp6v0d1, ENSMUSG00000104168, Ripor1, Gfod2, Nutf2, ENSMUSG00000110586, Pskh1, Dpep2, Nfatc3, Kars1, Terf2ip, Mon1b, Cdk10, Spata2l,
Tcf25, ENSMUSG00000110498, Rbm34, Itgb1, Casp12, Ppan, Prkcsh, Odad3, ENSMUSG00000111856, Gm48796, Gm38346, 4930581F22Rik, Rpusd4, Sir2l1, Ddx25, Pus3, Msantd2, Gm48127, Nlrx1, Vps11, Kmt2a, ENSMUSG00000110773, Pcsk7, Rnf214, Gm47197,
Nxpe1-ps, Ddx10, Lrrc49, Rpl4, Zwilch, Zfp609, Myo5a, Tmod3, Cgas, Cox7a2, Ibtk, Cep162, Bcl2a1b, Gm29094, Copb2, ENSMUSG00000051074, Pccb, ENSMUSG00000099373, Ppm1m, Rpl29, Acy1, Parp3, Qrich1, Ccdc51, Tma7,
Mlh1, Epm2aip1, Azi2, Myd88, Acaa1a, Slc22a14, Sec22c, Nktr, Higd1a, ENSMUSG00000111079, Zfp445, Tmem42, Gm9856, Gm49323, Fyco1, Gm2774, Pqbp1, Timm17b, Zbtb33, Lamp2, ENSMUSG00000087365, ENSMUSG00000058932, Renbp, Mir7091, Gdpd2,
Pbdc1, Tlr13, ENSMUSG00000081395, P2ry10b, Gm15161, Rps6ka3, Tmsb4x, Gm15261, Kdm5d, Mrpl15, Snhg6, Terf1, Eloc, D030040B21Rik, Mcm3, Gm20587, Ogfrl1, Dst, Cnnm4, Sema4c, Zap70, Tmem131, Vwa3b, Tsga10, Eif5b,
Txndc9, Mir6349, Creg2, Il1rl2, AI597479, Tgfbrap1, ENSMUSG00000101395, Ercc5, Gls, Hibch, Asnsd1, Gm28551, Asdurf, Sf3b1, Hspd1, Hspe1, Orc2, Gm15834, Gm20257, Stradb, Trak2, Mpp4, Gm37737, Bmpr2, Nbeal1,
Creb1, Plekhm3, Idh1, Bard1, Aamp, Pnkd, Ttll4, Zfand2b, ENSMUSG00000099204, Dnpep, Cul3, Rhbdd1, Mff, ENSMUSG00000097564, Gm28942, Fbxo36, Sp110, Gm16094, Itm2c, Nucleolin, ENSMUSG00000073627, Cops8, Septin2, Hdlbp, Sept2,
D2hgdh, Relch, Pign, ENSMUSG00000054006, Mir3473f, Tsn, Gm37772, Ccnt2, 2900009J06Rik, Zranb3, R3hdm1, Yod1, Dyrk3, Nucks1, Rbbp5, 6030442K20Rik, Ppp1r15b, Gm26616, Snrpe, Zbed6, Zc3h11a, Tmem183a, Csrp1, Gm26930, ENSMUSG00000103152,
Gm34816, Niban1, ENSMUSG00000079138, Dhx9, 4930452N14Rik, 4930532M18Rik, Cep350, ENSMUSG00000102833, ENSMUSG00000103325, Cenpl, Dars2, 2810442N19Rik, Vamp4, Rcsd1, ENSMUSG00000102363, ENSMUSG00000103400, Pogk, Uhmk1, 4930500M09Rik, Gm37030, Tomm40l, Gm37145, Gm7804, Ifi206, Ifi213,
ENSMUSG00000103367, Zbtb18, ENSMUSG00000101746, Tfb2m, Cnst, Parp1, Lbr, Fbxo28, Mia3, Gm38358, Spata17, Gpatch2, Kctd3, Gm37074, Utp25, Hsd11b1, ENSMUSG00000099208, Rmnd1, Dcph1, Esr1, Nup43, Katna1, Zc3h12d, 4930598N05Rik, Adgb,
Rab32, Utrn, Stx11, Fuca2, Gm48845, Gm47710, Heca, Gm48189, Hbs1l, ENSMUSG00000097352, Stx7, ENSMUSG00000088978, Hddc2, Gm48045, Tspyl1, Gm31992, Gtf3c6, ENSMUSG00000038491, ENSMUSG00000111108, Fig4, Ak9, Gm48061, Gm5950, ENSMUSG00000112212, ENSMUSG00000112766
